Transcription factor: GMEB2 (glucocorticoid modulatory element binding protein 2)
Species: Homo sapiens
Database: ChEA3 tissue library, all tissues
Content: genes co-expressed with the factor in samples of this tissue

Co-expressed genes (300):
DUTP7, ANAPC2, UPF1, DCAF15, FBRS, REXO1, OGFR, XAB2, SBNO2, ZNF865, RAB35, SEPTIN9, RPL23AP94, GNB2, KLF16, CSNK1G2, PPP6R1, SCAF1, U2AF2, ATG2A, SF1, TMEM259, SART1, CRTC2, CLASRP,
PHRF1, INTS1, CIC, GRK2, SBF1, ARHGEF18, STRN4, ERF, DNM2, CSK, NDOR1, PTBP1, MOGS, ELF4, TRABD, EML3, SMG5, HNRNPUL1, MAPKAPK2, GRK6, CRYZP1, RP11-45M22.4, TGFB1, ZNF316, BCL9L,
TRIM28, NELFB, RAVER1, KDM5C, ATXN7L3, GAK, EHMT2, PCNX3, UBALD2, NACC1, APH1A, GATAD2A, CCAR2, PKN1, ARHGEF1, MYO9B, NFKB2, IRAK1, ISY1-RAB43, LRCH4, AKT1, AXIN1, ZNF787, CNOT3, MED25,
ULK1, KLF13, BAG6, FLII, DSE, PRRC2A, PIM3, KMT2B, ATXN2L, DHX34, HNRNPL, ELL, CHERP, EIF3B, ARHGAP45, KDM2A, SETD1A, TAOK2, DHX37, VASP, CYTH1, TRIM25, SZRD1, CHTF18, PRR12,
PPAN-P2RY11, USF2, INPPL1, PIEZO1, PACS1, MAFK, ZNF282, TRAPPC14, NOP53, USP19, RPS6KA4, IMPDH1, RNPEP, RASA3, RELB, SF3A2, XPO6, TMEM250, TMC6, PRKCSH, MAZ, ARAP1, PBX2, TYK2, MED15,
CAPN15, HCFC1, ZNF598, AP5Z1, CMTR1, SMARCD2, CENPB, FMNL1, AKT1S1, DENND4B, AP5B1, SUN2, RAPGEF1, NBEAL2, KHSRP, PRPF19, CLUH, KIAA2013, UBTF, ARHGEF2, MINK1, ZDHHC5, CLCN7, FBXL19, IRF2BP1,
GCN1, ABCD1, DDX54, EEF2, SH3BP1, SDF4, RXRA, HELZ2, SLC4A2, SYMPK, HIRA, POLRMT, NCLN, NPEPL1, RARA, LRP10, PXN, MARK2, NOP9, CTDSP1, TRAF7, SNRNP70, ARID5A, ADAM8, MAML1,
WDR81, STK40, BAZ2A, CARM1, ANKRD52, SUPT6H, ATAD3A, SETD1B, TRAPPC10, PIP5K1A, ATP13A1, TAF1C, PPP1R9B, CHPF2, SH3BP5L, FURIN, PPP1R18, EEIG1, ZNF777, EIF4G1, MLLT6, EHD1, PRMT2IP, SF3A1, PLEKHM2,
FAM53B, FBRSL1, EHBP1L1, SHKBP1, CTD-2195M15.1, DHX38, PNPLA6, AMDHD2, CORO7, GMIP, ELK1, LONP1, SUPT5H, GNAI2, GRINA, PPP1R12C, ABCA7, CPSF7, HDAC7, ARFGAP1, MYH9, KHNYN, TFE3, NCOR2, RAB43,
TATDN2, RNF166, TKT, EFHD2, RAB1B, CLPTM1, RNF40, LMF2, SCYL1, ARHGAP4, RBM38, EEF1D, PTPA, RAB5C, SCRIB, MGAT1, NADK, MYBBP1A, MEN1, GBF1, POLG, ZYX, SENP3, POM121, SMPD4,
DGKZ, BCL3, MAP2K2, GANAB, ABHD17A, ACIN1, ZNF592, PGGHG, MAFG, CHMP4B, VARS1, SHMT2, SLC2A4RG, DTX2, TCF3, WDR5, SELENOO, TEPSIN, TNIP1, GAA, RNF44, SRRM2, RELT, TACC3, PITPNM1,
RHOG, NUP210, MAP3K11, VPS51, KDM6B, ABCC1, LENG8, DOT1L, MTA2, NSUN2, TRAF3, DNAJC5, ZBTB22, MKNK2, VPS37C, RANGAP1, WDR1, SEC16A, MEPCE, LASP1, PTPN23, TCIRG1, BTBD2, MYBL2, PCBP1
